establishment of protein localization to mitochondrion
Homo sapiens, miEAA, miRPathDB GO Biological process mature

microRNAs (30):
hsa-miR-550a-3p, hsa-miR-200c-3p, hsa-miR-451a, hsa-miR-148a-3p, hsa-miR-126-3p, hsa-miR-29a-3p, hsa-miR-495-3p, hsa-miR-221-3p, hsa-miR-205-5p, hsa-miR-16-2-3p, hsa-miR-429, hsa-miR-200b-3p, hsa-miR-34a-5p, hsa-miR-101-3p, hsa-miR-33b-5p, hsa-miR-125b-5p, hsa-miR-193b-3p, hsa-miR-29b-3p, hsa-miR-582-5p, hsa-miR-30a-5p, hsa-miR-378a-3p, hsa-miR-200a-3p, hsa-miR-29c-3p, hsa-miR-223-3p, hsa-miR-195-3p,
hsa-miR-125a-5p, hsa-miR-34c-5p, hsa-miR-143-3p, hsa-miR-214-3p, hsa-miR-493-3p
